# Arcuate scotoma

Organism: Homo sapiens
Source: Human Phenotype Ontology gene annotations

Genes with this phenotype in their diseases (1):
- HLA-A (major histocompatibility complex, class I, A): Birdshot chorioretinopathy (ORPHA:179, occasional)

Identifier: HP:0030530
Parent terms: is a Scotoma
